Organism: Homo sapiens
Source: Harmonizome dataset Pathway Commons Protein-Protein Interactions
Set type: interacting protein
Association: protein-protein associations from low-throughput or high-throughput protein-protein interaction data
Measurement: association by data aggregation

Genes (4):
KCND1, KCND2, KCNIP2, SPP1

Gene set: KCNIP1
Kv channel interacting protein 1. This gene encodes a member of the family of cytosolic voltage-gated potassium (Kv) channel-interacting proteins (KCNIPs), which belong to the neuronal calcium sensor (NCS) family of the calcium binding EF-hand proteins. They associate with Kv4 alpha subunits to form native Kv4 channel complexes. The encoded protein may regulate rapidly inactivating (A-type) currents, and hence neuronal membrane excitability, in response to changes in the concentration of intracellular calcium. Alternative splicing results in multiple transcript variants encoding different isoforms. [provided by RefSeq, May 2013] (NCBI Entrez Gene Database, 30820)
Link: http://www.ncbi.nlm.nih.gov/gene/30820
